Hypodysfibrinogenemia
Homo sapiens, Harmonizome dataset DisGeNET Gene-Disease Associations

Link: https://www.disgenet.org/browser/0/1/0/C1859970
Set type: disease
Association: gene-disease associations curated from genetic association studies
Measurement: genetic association by data aggregation from genome-wide association and other genetic association studies

Genes (8):
- USP14 (ubiquitin specific peptidase 14)
- UROD (uroporphyrinogen decarboxylase)
- FGA (fibrinogen alpha chain)
- FGG (fibrinogen gamma chain)
- F3 (coagulation factor III, tissue factor)
- FN1 (fibronectin 1)
- QTRT1 (queuine tRNA-ribosyltransferase catalytic subunit 1)
- FGB (fibrinogen beta chain)
